Gene list: secretin
Species: Homo sapiens
Database: Harmonizome dataset GeneRIF Biological Term Annotations
Description: The action characteristic of a hormone that takes part in the digestion process. (Gene Ontology, GO_0046659)
Set type: biological term
Association: gene-biological term associations from literature-supported statements describing functions of genes
Measurement: association by literature curation

Genes (15):
CCK CD36 CDK1 GCG GIP NR0B2 NTS PYY RAMP3 SCT SCTR SP1 SP3 VIP VIPR1
